Organism: Drosophila melanogaster
Source: FlyEnrichr library GO Molecular Function 2018
Set type: genes annotated to a Gene Ontology molecular function

Genes (13):
- BBS1 (Bardet-Biedl syndrome 1)
- cos (costa)
- dsh (dishevelled)
- hh (hedgehog)
- ptc (patched)
- Vang (Van Gogh)
- wg (wingless)
- Wnt10 (Wnt oncogene analog 10)
- Wnt2 (Wnt oncogene analog 2)
- Wnt4 (Wnt oncogene analog 4)
- Wnt5 (Wnt oncogene analog 5)
- Wnt6 (Wnt oncogene analog 6)
- wntD (wnt inhibitor of Dorsal)

Set: frizzled binding (GO:0005109)
